Organism: Homo sapiens
Source: Enrichr library Rummagene transcription factors
Set type: gene sets mined from supplementary tables of open-access papers
Resource: https://rummagene.com/

Genes (26):
HAT1, DDX21, MSN, GPR183, ZNF267, TMEM255B, DDX3X, LRRC32, SLC2A14, RBMS1, JUN, PPRC1, ZNF395, TRPC4, STX11, ISG20L2, NUP58, KDM6B, YME1L1, PDGFRB, DLC1, TLCD3A, APOLD1, GNB1, SLC2A3,
PLXND1

Gene list: PMC10363146-41598 2023 38681 MOESM1 ESM.pdf-322-EGR3 EGR3
Study: PMC10363146
